# Ursodeoxycholic acid (UDCA)

Organism: Rattus norvegicus
Source: miEAA, SM2miR mature

microRNAs (4):
rno-miR-382-3p rno-miR-329-3p rno-miR-346 rno-miR-350
